MP_DECREASED_QRS_AMPLITUDE
Mus musculus, MSigDB 2026.2.Mm, Mammalian Phenotype Ontology

reduction in the size (height or maximum displacement) of the largest-amplitude portion of the ECG, caused by currents generated when the ventricles depolarize prior to their contraction, suggesting ventricular excitation defects

Exact source: MP:0010394

Members (7):
- Mto1 (mitochondrial tRNA translation optimization 1)
- Srsf5 (serine and arginine-rich splicing factor 5)
- Gja1 (gap junction protein, alpha 1)
- Foxp2 (forkhead box P2)
- Dsg2 (desmoglein 2)
- Sgcd (sarcoglycan, delta (dystrophin-associated glycoprotein))
- Eya3 (EYA transcriptional coactivator and phosphatase 3)
